Organism: Escherichia coli K-12
Source: Gene Ontology annotations
Aspect: biological process
Evidence codes: IBA biological aspect of ancestor; IDA direct assay; IEA electronic annotation

Genes annotated directly (1):
- rdgB (dITP/XTP pyrophosphatase): involved in, IDA PMID:17976651; IBA; IEA

Further genes annotated to more specific terms (3):
dgt, mutT, mazG

GO term: purine nucleoside triphosphate catabolic process
The chemical reactions and pathways resulting in the breakdown of purine nucleoside triphosphate, a compound consisting of a purine base linked to a ribose or deoxyribose sugar esterified with triphosphate on the sugar.
Identifier: GO:0009146
Synonyms: purine nucleoside triphosphate breakdown; purine nucleoside triphosphate catabolism; purine nucleoside triphosphate degradation
Parent terms: is a purine nucleoside triphosphate metabolic process; is a nucleoside phosphate catabolic process
Child terms with annotated genes: purine deoxyribonucleoside triphosphate catabolic process (3)
